Organism: Homo sapiens
Source: Harmonizome dataset COMPARTMENTS Text-mining Protein Localization Evidence Scores
Set type: cellular component
Association: protein-cellular component associations from automated text-mining of biomedical literature
Measurement: association by text-mining

Genes (14):
PEX5, PXMP4, PEX19, PEX13, RBKS, MBOAT2, PEX14, SLC6A1, SLC25A17, PEX16, A4GALT, GAPDH, TXNDC9, PLA2G1B

Gene list: glycosome membrane
The lipid bilayer surrounding a glycosome. (Gene Ontology, GO_0046860)
